Phenotype: chemical compound accumulation: decreased (L-serine)
Species: Saccharomyces cerevisiae S288C
Database: Saccharomyces Genome Database phenotype annotations
Parent terms: is a chemical compound accumulation: decreased

Genes whose perturbation gives this phenotype (1):
- MDM1 (Mdm1p): null, classical genetics, synthetic complete (SCD), null mutant displays reduced serine levels relative to wt upon addition of exogenous methionine PMID:42202073
